Organism: Homo sapiens
Source: Rat Genome Database disease ontology annotations
Evidence codes: EXP inferred from experiment; IAGP association of genotype and phenotype; ISO sequence orthology

Genes annotated directly (77):
- BCKDK (branched chain keto acid dehydrogenase kinase): IAGP from ClinVar PMID:25741868
- DDX3X (DEAD-box helicase 3 X-linked): IAGP from ClinVar PMID:22722829
- SPG11 (SPG11 vesicle trafficking associated, spatacsin): IAGP from ClinVar PMID:25741868
- ADGRV1 (adhesion G protein-coupled receptor V1): IAGP from ClinVar PMID:25741868
- MTM1 (myotubularin 1): IAGP from ClinVar PMID:10063835
- CSF1R (colony stimulating factor 1 receptor): IAGP from ClinVar PMID:22197934
- SLC6A1 (solute carrier family 6 member 1): IAGP from ClinVar PMID:25741868
- DNM1L (dynamin 1L): IAGP from ClinVar PMID:20696759
- WFS1 (wolframin ER transmembrane glycoprotein): IAGP from ClinVar PMID:19292454
- INS-IGF2 (INS-IGF2 readthrough): ISO from CTD PMID:3525850
- CRELD1 (CRELD disulfide isomerase 1): IAGP from ClinVar PMID:25741868
- PMP22 (peripheral myelin protein 22): EXP from CTD PMID:12427913
- RP1 (RP1 axonemal microtubule associated): IAGP from ClinVar PMID:11527933
- PRNP (prion protein (Kanno blood group)): IAGP from ClinVar PMID:25741868
- VDR (vitamin D receptor): IAGP from ClinVar PMID:25741868
- EIF2B5 (eukaryotic translation initiation factor 2B subunit epsilon): IAGP from ClinVar PMID:25741868
- DDC (dopa decarboxylase): IAGP from ClinVar PMID:25001633
- CCDC174 (coiled-coil domain containing 174): IAGP from ClinVar PMID:25741868
- RAB11A (RAB11A, member RAS oncogene family): IAGP from ClinVar PMID:25741868
- RANBP2 (RAN binding protein 2): IAGP from ClinVar PMID:25741868
- PQBP1 (polyglutamine binding protein 1): IAGP from ClinVar PMID:25741868
- POLR3B (RNA polymerase III subunit B): IAGP from ClinVar PMID:22036172; IAGP from ClinVar PMID:25741868
- TBX19 (T-box transcription factor 19): IAGP from ClinVar PMID:25741868
- PRMT9 (protein arginine methyltransferase 9): IAGP from ClinVar PMID:25741868
- TRPV4 (transient receptor potential cation channel subfamily V member 4): IAGP from ClinVar PMID:20037587
- SOD1 (superoxide dismutase 1): IAGP from ClinVar PMID:11676987
- TRPM4 (transient receptor potential cation channel subfamily M member 4): IAGP from ClinVar PMID:21887725
- PAFAH1B1 (platelet activating factor acetylhydrolase 1b regulatory subunit 1): IAGP from ClinVar PMID:10441340
- ZMYM3 (zinc finger MYM-type containing 3): IAGP from ClinVar PMID:24721225
- GLI3 (GLI family zinc finger 3): IAGP from ClinVar PMID:28492532
- ADCY5 (adenylate cyclase 5): IAGP from ClinVar PMID:11310626
- PMPCA (peptidase, mitochondrial processing subunit alpha): IAGP from ClinVar PMID:26657514
- SELENON (selenoprotein N): IAGP from ClinVar PMID:12192640; IAGP from ClinVar PMID:17576681; IAGP from ClinVar PMID:25741868
- CYC1 (cytochrome c1): IAGP from ClinVar PMID:28492532
- SQSTM1 (sequestosome 1): IAGP from ClinVar PMID:17188686
- NSD1 (nuclear receptor binding SET domain protein 1): IAGP from ClinVar PMID:25741868
- KCNA1 (potassium voltage-gated channel subfamily A member 1): IAGP from ClinVar PMID:26467025
- SPG7 (SPG7 matrix AAA peptidase subunit, paraplegin): IAGP from ClinVar PMID:16534102; IAGP from ClinVar PMID:21623769
- FLT4 (fms related receptor tyrosine kinase 4): IAGP from ClinVar PMID:19002718
- F7 (coagulation factor VII): IAGP from ClinVar PMID:25741868
- ATXN7 (ataxin 7): EXP from CTD PMID:25664129
- SLC25A46 (solute carrier family 25 member 46): IAGP from ClinVar PMID:25741868
- COL6A3 (collagen type VI alpha 3 chain): IAGP from ClinVar PMID:15689448; IAGP from ClinVar PMID:25741868
- SBF1 (SET binding factor 1): IAGP from ClinVar PMID:28492532; IAGP from ClinVar PMID:41737274
- ATPAF2 (ATP synthase mitochondrial F1 complex assembly factor 2): IAGP from ClinVar PMID:16199547
- DHTKD1 (dehydrogenase E1 and transketolase domain containing 1): IAGP from ClinVar PMID:25741868
- TRIO (trio Rho guanine nucleotide exchange factor): IAGP from ClinVar; IAGP from ClinVar PMID:25741868
- IFIH1 (interferon induced with helicase C domain 1): IAGP from ClinVar PMID:24686847
- RYBP (RING1 and YY1 binding protein): IAGP from ClinVar PMID:25741868
- RYR1 (ryanodine receptor 1): IAGP from ClinVar PMID:25741868
- RNASEH2A (ribonuclease H2 subunit A): IAGP from ClinVar PMID:21454563; IAGP from ClinVar PMID:25741868
- POLG (DNA polymerase gamma, catalytic subunit): IAGP from ClinVar PMID:11431686; IAGP from ClinVar PMID:26467025
- STUB1 (STIP1 homology and U-box containing protein 1): IAGP from ClinVar PMID:25741868
- QRICH1 (glutamine rich 1): IAGP from ClinVar PMID:25741868
- KMT2D (lysine methyltransferase 2D): IAGP from ClinVar PMID:20711175
- IGHMBP2 (immunoglobulin mu DNA binding protein 2): IAGP from ClinVar PMID:14681881
- ABAT (4-aminobutyrate aminotransferase): EXP from CTD PMID:10407778
- KCNC3 (potassium voltage-gated channel subfamily C member 3): IAGP from ClinVar PMID:28492532
- PLA2G6 (phospholipase A2 group VI): IAGP from ClinVar PMID:18414213
- TBCK (TBC1 domain containing kinase): IAGP from ClinVar PMID:16199547; IAGP from ClinVar PMID:25741868
- ITPR1 (inositol 1,4,5-trisphosphate receptor type 1): IAGP from ClinVar PMID:12824425
- MAPK8IP3 (mitogen-activated protein kinase 8 interacting protein 3): IAGP from ClinVar PMID:25741868
- TACR2 (tachykinin receptor 2): ISO PMID:11342967
- PURA (purine rich element binding protein A): IAGP from ClinVar PMID:25741868
- CUL4B (cullin 4B): IAGP from ClinVar PMID:10978355
- KIF1A (kinesin family member 1A): IAGP from ClinVar PMID:25741868
- EMC1 (ER membrane protein complex subunit 1): IAGP from ClinVar PMID:25741868
- PLCG2 (phospholipase C gamma 2): IAGP from ClinVar PMID:25741868
- UGP2 (UDP-glucose pyrophosphorylase 2): IAGP from ClinVar PMID:25741868
- TTPA (alpha tocopherol transfer protein): EXP from CTD PMID:10896705
- CHRNB2 (cholinergic receptor nicotinic beta 2 subunit): EXP from CTD PMID:23419392; IAGP from ClinVar PMID:28492532
- RTN4IP1 (reticulon 4 interacting protein 1): IAGP from ClinVar PMID:28492532
- OCRL (OCRL inositol polyphosphate-5-phosphatase): IAGP from ClinVar PMID:25741868
- EEF1A2 (eukaryotic translation elongation factor 1 alpha 2): IAGP from ClinVar PMID:25741868
- KDM5C (lysine demethylase 5C): IAGP PMID:18697827
- GRIN2B (glutamate ionotropic receptor NMDA type subunit 2B): IAGP from ClinVar PMID:25741868
- TWNK (twinkle mtDNA helicase): IAGP from ClinVar PMID:25741868; IAGP from ClinVar PMID:27551684

Genes annotated directly: IAGP from ClinVar (11):
VPS13B, CHD5, UBE2A, ACTG1, SORBS1, DARS2, ELOVL4, GDI1, EBF3, KMT2A, COQ8B

Further genes annotated to more specific terms (4):
ATP1A3, MEGF10, KIF5C, MYH10

Disease: Abnormal Reflexes
An abnormal response to a stimulus applied to the sensory components of the nervous system. This may take the form of increased, decreased, or absent reflexes.
Identifier: DOID:9005219
Synonyms: Abnormal Deep Tendon Reflex; Abnormal Reflex; Absent Reflex; Bulbocavernousus Reflex Absent; Decreased Bulbocavernosus Reflex; Decreased Reflex
Parent terms: is a Neurologic Manifestations
Child terms with annotated genes: congenital myopathy 10A (1); jaw-winking syndrome (2); CAPOS Syndrome (1)
